Organism: Caenorhabditis elegans
Source: WormBase development annotations

Genes expressed at this stage: WBPaper00040986 (56):
alr-1, ama-1, attf-4, C25D7.10, C50F7.5, cdc-5L, ceh-16, ceh-21, ceh-41, ceh-43, ceh-6, cep-1, cnd-1, dhhc-10, die-1, dsl-1, egl-27, egl-5, elt-1, elt-6, eor-1, F21D5.9, fkh-4, gadr-1, ges-1,
glp-1, lin-26, lin-39, lsy-27, mab-5, madf-10, mnm-2, moe-3, myrf-2, nfyb-1, nhr-171, nhr-23, nhr-25, nhr-49, nhr-68, nhr-69, pal-1, pgp-3, pha-4, R144.3, rad-54.L2, rbm-26, saeg-2, sdz-28, sup-37,
swsn-7, tbx-8, tps-2, ttx-3, unc-130, zip-8

Life stage: 480 min post first-cleavage Ce
The time period encompassing the 480th minute post first cleavage at 20 Centigrade with respect to Sulston's lineage tree.
Identifier: WBls:0000591
Parent terms: is a occurrent; is a C. elegans life stage occurring during 2-fold embryo; part of 2-fold embryo Ce
